Organism: Candida albicans SC5314
Source: Gene Ontology annotations
Aspect: molecular function
Evidence codes: IBA biological aspect of ancestor; ISA sequence alignment

Genes annotated directly (1):
- BNA4: enables, ISA PMID:17425674; IBA

GO term: kynurenine 3-monooxygenase activity
Catalysis of the reaction: L-kynurenine + H+ + NADPH + O2 = 3-hydroxy-L-kynurenine + H2O + NADP+.
Identifier: GO:0004502
Synonyms: kynurenine 3-hydroxylase activity
Parent terms: is a oxidoreductase activity, acting on paired donors, with incorporation or reduction of molecular oxygen, NAD(P)H as one donor, and incorporation of one atom of oxygen
